# SOX9 24532713 ChIP-Seq HFSC Mouse

Organism: Mus musculus
Source: Enrichr library ChEA 2022
Set type: target genes near binding peaks of a transcription factor in ChIP experiments
Resource: https://maayanlab.cloud/chea3/

Genes (1203):
Aanat, Abca1, Abca4, Abhd12, Abhd2, Abhd5, Abl2, Ablim1, Ablim3, Acad11, Ace, Acly, Aco2, Acot11, Acot7, Acsbg1, Acsl3, Actn1, Actr1a, Actr3, Acvr1b, Adamts17, Adamtsl4, Aff3, Afmid,
Agap3, Agfg2, Agl, Agpat1, Agrn, Ahcyl2, Ahnak, Ak1, Aknad1, Alcam, Aldh1a1, Aldh1l1, Aldh4a1, Anapc16, Ank1, Ank3, Ankdd1b, Ankfy1, Ankhd1, Ankrd10, Ankrd55, Ano2, Ano3, Ano4, Antxr1,
Anxa2, Anxa5, Anxa8, Ap1m1, Api5, Apoc1, Apoe, Apool, App, Aqp3, Aqp7, Arap1, Arf1, Arhgap18, Arhgap26, Arhgap42, Arhgap44, Arhgef18, Arhgef19, Arhgef5, Arid1b, Arid4a, Arid5b, Arih2, Arl15,
Arpc5, Art3, Arvcf, Asap1, Astn2, Asxl2, Atf7, Atf7ip, Atg7, Atic, Atl2, Atox1, Atp12a, Atp13a2, Atp1a1, Atp1b3, Atp2a2, Atp2a3, Atp2b1, Atp6v1c2, Atp8a2, Atxn1, Auh, Auts2, Bach1,
Bag4, Baiap2l1, Bambi, Banf1, Barx2, Bbox1, Bcam, Bcar3, Bckdhb, Bcl11a, Bcl2l1, Bcl7b, Bcl9l, Bcs1l, Bend3, Bhlhe40, Bicd2, Bin3, Birc5, Bmf, Bmpr1a, Boc, Bok, Brca1, Bsdc1,
Btbd9, C9, Cacna1c, Cacnb1, Cacnb4, Cage1, Calml3, Camk2g, Capn1, Capza2, Casq2, Casz1, Cav1, Cbfb, Cbr4, Ccdc121, Ccdc17, Ccdc27, Ccdc3, Ccdc33, Ccdc51, Ccdc63, Ccdc88a, Ccnd3, Ccrl2,
Cct6a, Cd34, Cd44, Cd9, Cdcp1, Cdh1, Cdh23, Cdh3, Cdk19, Cdk5, Cdkal1, Cdkn1b, Cdkn2aip, Cdon, Cds1, Cdv3, Celsr1, Cenpp, Cep57l1, Cerk, Chd7, Chd9, Chdh, Chmp7, Chordc1,
Chst11, Chst12, Chst13, Chst9, Ciao1, Cic, Cited2, Cldn1, Cldn8, Clec2d, Clic1, Clmn, Cln5, Clnk, Clpp, Clybl, Cnih3, Cnppd1, Cntnap2, Col17a1, Col18a1, Col24a1, Col4a1, Col4a2, Col4a3,
Col5a1, Col8a2, Colec10, Coro2a, Coro2b, Coro7, Cpe, Cpne8, Creb5, Crim1, Cryzl1, Csde1, Csgalnact2, Csnk1g2, Csnk2b, Csrnp1, Ctbp2, Ctdspl, Cth, Ctif, Ctnnb1, Cul1, Cxcl14, Cyb5d1, Cyld,
Cyp27a1, Cyp39a1, Cyth1, Cyyr1, Daam1, Dab2ip, Dand5, Dapk2, Dcaf5, Dcaf6, Dctn5, Ddr1, Ddx19a, Ddx59, Ddx6, Dennd1a, Dennd2c, Dennd4c, Depdc1b, Derl2, Dffb, Dgat1, Dgki, Dhfr, Dhx35,
Dkk3, Dlgap4, Dlx5, Dmkn, Dnajb1, Dnajc30, Dnajc5, Dnajc5b, Dnm3, Dock1, Dock2, Dock8, Dpf2, Dph3, Dpyd, Dram1, Dsg3, Dsp, Dst, Duox1, Dusp14, Dusp6, Dusp8, Dvl3, Dync1h1,
Dync1i2, Dynll1, Ece1, Ecm1, Ednra, Efna4, Efnb2, Efs, Egfl6, Egfr, Eif1ad, Eif2ak3, Eif2b1, Eif3k, Eif4a2, Eif4enif1, Elmo1, Elovl6, Emc10, Emid1, Emp2, Enah, Eno1, Enox1, Enpp1,
Enpp6, Nbl1, Epb41l4a, Epb41l4b, Epcam, Epha2, Ephb1, Ephb4, Ephb6, Eps8l3, Eri3, Etf1, Etfb, Etv4, Etv5, Etv6, Evi5l, Evl, Exoc4, Ext1, Extl3, Eya2, Ezr, Fam117a, Fam124b,
Fam135a, Fam13a, Fam167a, Fam168a, Fam171b, Fam180a, Fam193a, Fam53b, Fam72a, Fank1, Farp1, Fat2, Fbrsl1, Fbxl17, Fbxl18, Fbxl19, Fbxo28, Fgd6, Fgfr2, Fhad1, Fkbp5, Flad1, Flnb, Fmn1, Fmnl2,
Fntb, Fos, Fosb, Fosl2, Foxa3, Foxo6, Foxp4, Frg1, Frmd4a, Frmd4b, Fry, Fryl, Fubp3, Fut8, Fxyd3, Fzd2, Fzd5, Fzd6, Fzd7, Fzd9, Gab1, Gadd45b, Galnt11, Galnt14, Gbp7,
Gclm, Gcnt2, Gemin4, Gkn1, Glcci1, Glp1r, Gmds, Gmpr, Gnai2, Gnaz, Gnb1l, Golga7, Golim4, Gpank1, Gpatch8, Gpbp1, Gpc3, Gpc6, Gpcpd1, Gpnmb, Gpr132, Gpr15, Gpr84, Gprasp3, Gpsm2,
Gpx1, Grap, Grhl2, Grid1, Grik4, Gripap1, Grxcr2, Gsk3a, Gsn, Gtf2b, Gtf2e1, Gtf2f2, Gtf2h3, Gtf3c6, Guca2a, Haus3, Hdac4, Hdlbp, Hes1, Hexim2, Hhat, Hif1a, Hip1, Hivep3, Hmcn1,
Hmg20a, Hnrnpc, Hnrnpf, Hnrnpul1, Hook1, Hoxa2, Hoxb3, Hoxc5, Hs2st1, Hs6st1, Hsd17b12, Hsp90aa1, Hspa13, Hspa14, Hspa1a, Hspb8, Hyou1, Id2, Id4, Iffo2, Ifitm10, Ifitm2, Ift25, Ift43, Igf1r,
Imp3, Igfbp7, Igll1, Igsf23, Il17b, Il1rap, Il1rl2, Il20rb, Il31ra, Il33, Ilkap, Immp2l, Impact, Incenp, Inhbb, Ino80d, Inpp5a, Inpp5d, Inpp5k, Ints3, Ipmk, Ippk, Iqce, Iqgap1, Iqgap2,
Iqsec1, Irf1, Irx4, Iscu, Ism1, Itga1, Itga11, Itga2, Itga2b, Itga6, Itgb6, Itgb8, Itm2b, Itpkb, Itpr2, Itpr3, Itsn1, Itsn2, Jak1, Jup, Kank1, Kcnb2, Kcnc4, Kcne4, Kcnh1,
Kcnj15, Kcnk10, Kcnma1, Kcnq1, Kctd1, Kctd16, Kctd20, Kctd5, Kdm3a, Kdm4c, Khsrp, Kif21a, Kif24, Kifc3, Klf13, Klf15, Klf6, Klf9, Klhdc4, Klrg2, Kpna3, Krr1, Krt20, Krt222, Krt24,
Krt31, Krt32, Krt6a, Krt78, Lad1, Lama2, Lama3, Laptm4a, Laptm5, Lars2, Lats2, Lbh, Ldlrad3, Lefty1, Lgals3, Lgr4, Lgr5, Lgr6, Lhfpl2, Lhx2, Limd1, Litaf, Lmna, Lmo1, Lmo4,
Lmo7, Lmtk2, Lonp1, Lpcat2, Lpp, Lrch1, Lrch4, Lrig3, Lrp5, Lrp6, Lrrc27, Lrrc30, Lrrc36, Lrrfip1, Lrwd1, Lypd6, Lypd6b, Lyrm1, Lysmd3, Lyzl4, Mab21l3, Macf1, Macrod2, Maff, Mansc1,
Map1lc3b, Map2k4, Map3k1, Mapk6, Mapkapk2, Mapkapk3, Mark4, Mast4, Matn2, Max, Mbd2, Mbnl1, Mbnl2, Mcc, Mccc1, Mdc1, Mdh1, Me3, Med12l, Med13l, Mef2d, Megf6, Meis1, Meis2, Mertk,
Mettl16, Mex3b, Mfap3l, Mfge8, Mgam, Mical2, Mical3, Micall1, Mid1, Mis12, Mitf, Mlh1, Mmd, Morn1, Moxd1, Mpc2, Mphosph9, Mpp7, Mrgprf, Mrpl42, Mrpl44, Mrpl45, Mrps11, Mrps14, Msh3,
Msra, Msrb2, Msrb3, Psap, Mtfp1, Mtmr12, Mtor, Mtrf1l, Mtus1, Mxd4, Myh9, Myo18a, Myo1e, Myo9a, Myof, N4bp2, N4bp3, Nabp1, Nampt, Nat10, Nav2, Nbr1, Ncald, Nceh1, Nckap5,
Ncoa3, Ncor2, Ndufa10, Ndufa11, Ndufs4, Nedd4l, Nedd9, Nek7, Nell1, Nfatc1, Nfib, Nfix, Nfkb1, Nfkbia, Nfx1, Nfyb, Ngf, Ngly1, Nhlrc2, Nhsl1, Nkain3, Nme1, Nmu, Notch2, Npas2,
Nr1h4, Nrbf2, Nrp1, Nsmce2, Nsun2, Nt5dc2, Ntm, Nuak1, Nub1, Nudcd3, Nudt2, Nup133, Nup153, Nup93, Nutf2, Nxn, Ocm, Odf1, Ogdhl, Ophn1, Oplah, Orai2, Osbp, Osbpl5, Osgin1,
Osgin2, Oxnad1, Oxsm, Oxtr, Pabpc4, Palb2, Palld, Palmd, Papln, Papss1, Paqr6, Paqr7, Pard3, Parp8, Pawr, Pbx1, Pbx3, Pbx4, Pcbp3, Pcdh1, Pcdh7, Pcmtd1, Pde11a, Pde4b, Pde4d,
Pdgfa, Pdgfb, Pdia4, Pdlim2, Pdlim3, Pdlim4, Pdlim5, Pdpk1, Pdzd2, Pdzrn3, Pdzrn4, Perp, Pex10, Pfkp, Pgm3, Pgs1, Phc1, Phlda3, Phlpp1, Phospho1, Phpt1, Phyhip, Pigc, Pign, Pigt,
Pigu, Pin4, Pir, Piwil2, Pkm, Pknox2, Pkp1, Pla2g4c, Pla2g6, Plb1, Plcb1, Plcg2, Plcl1, Pld1, Plekha2, Plekha6, Plekhg3, Plekhm3, Plin2, Plxdc1, Plxna2, Plxnb2, Pno1, Poln, Polr2e,
Polr2i, Polr2m, Pon2, Pop7, Postn, Pou2f3, Pou3f1, Ppfibp1, Ppfibp2, Ppl, Ppm1h, Ppp1r14c, Ppp1r3c, Ppp1r9b, Ppp2r1a, Ppp2r3a, Ppp2r5d, Ppp3ca, Ppt2, Pptc7, Prcc, Prdx1, Prelp, Prickle2, Prkca,
Prkce, Prkch, Pkd1, Prmt2, Prnd, Prr16, Prr5, Prrc2b, Prrt1, Prss51, Psapl1, Psmb3, Ptbp1, Ptbp2, Pten, Ptges, Ptges3, Ptma, Ptn, Ptpn13, Ptpn6, Ptpre, Ptprf, Ptprg, Ptprk,
Ptprs, Ptpru, Pum1, Pwwp2a, Pwwp2b, Pxn, Pycard, Tns1, Rab11b, Rab11fip2, Rab11fip4, Rab11fip5, Rab31, Rab5b, Rabggtb, Rabl3, Rad9b, Rai14, Ralgds, Ralgps1, Ranbp2, Ranbp6, Ranbp9, Rangap1, Rapgef1, Rapgef4,
Rbbp8, Rbks, Rbm15, Rbm20, Rbm25, Rbm26, Rbms3, Rc3h2, Rccd1, Reep3, Reep5, Reps1, Rere, Rest, Rfx1, Rfx3, Rfxank, Rgs12, Rgs2, Rhbdl3, Rhob, Rhobtb1, Rhof, Riok1, Ripply3,
Rnf13, Rnf139, Rnf144b, Rnf152, Rnf19b, Rnf20, Rnf5, Rora, Rp1l1, Rpl18a, Rpl23, Rpl24, Rpl27a, Rps12, Rps15a, Rps6ka5, Rps7, Rptor, Rrp15, Rsbn1l, Rsph4a, Rspry1, Rundc1, Runx1, Rwdd2a,
Rxra, S100a3, S100a4, Sack1a, Sack1h, Samd12, Samd5, Sart3, Sash1, Sbf1, Sbf2, Scamp3, Scara5, Scarb2, Scel, Scfd2, Scg5, Scn3a, Scnn1b, Scoc, Scrib, Scx, Sdc1, Sdf4, Sdhb,
Sdk2, Sdr42e1, Sec11a, Sec14l1, Sema3c, Sema3e, Senp3, Sephs2, Serpina12, Serpinb10, Serpinb2, Serpinb5, Serpinb8, Sez6, Aig1, Sf3a3, Sf3b2, Sfi1, Sfr1, Sfrp1, Sfswap, Sfxn5, Sgcd, Sgms1, Sh3pxd2b,
Sh3rf2, Shc4, Shroom3, Sik3, Sin3a, Ski, Slc10a6, Slc12a8, Slc14a2, Slc16a14, Slc19a2, Slc1a4, Slc20a2, Slc25a13, Slc25a48, Slc27a1, Slc2a1, Slc2a6, Slc33a1, Slc34a3, Slc35b1, Slc38a11, Slc39a10, Slc3a2, Slc4a10,
Slc4a2, Slc5a10, Slc67a2, Slc6a2, Slc6a6, Slc7a10, Slc7a1, Slc7a6, Slc9a9, Slco2a1, Slco4a1, Slit3, Smap1, Smarca2, Smarcad1, Smcr8, Smndc1, Smoc1, Smtn, Smyd3, Snapc3, Snd1, Snrpa, Snrpd3, Snx20,
Snx7, Sorbs2, Xdh, Sostdc1, Sp110, Spag7, Sparc, Spg11, Spg21, Spg7, Spink2, Spink5, Spock1, Spop, Spred1, Spsb1, Sptssb, Src, Srd5a1, Srgap1, Srgap2, Srp9, Ssx2ip, St13, St3gal1,
St3gal2, St6galnac3, Steap4, Stim1, Stk24, Stk32c, Ston1, Stox2, Stx6, Suco, Sufu, Sulf2, Sun2, Svep1, Sympk, Syt17, Sytl2, Tacc2, Taf10, Tagln2, Tanc1, Tax1bp1, Tbc1d2, Tbc1d20, Tbc1d2b,
Tbc1d8, Tbcb, Tbl2, Tcf3, Tcf7l2, Tead1, Tead3, Tekt2, Tenm2, Tenm4, Tesk1, Tet3, Tex2, Tfap2a, Tfap2b, Tfcp2, Tgfbr1, Tgm5, Thra, Thsd1, Tiam1, Timcc, Timp2, Tjap1, Tk1,
Tle3, Tle4, Tm4sf20, Tm9sf3, Tmcc3, Tmco4, Tmco6, Tmem108, Tmem11, Tmem127, Tmem140, Tmem167b, Tmem170b, Tmem192, Tmem63a, Tmem65, Tmem88, Tmem95, Tmprss11e, Tmtc1, Tmx1, Tnc, Tnik, Tnni1, Tnrc18,
Tnrc6c, Tns3, Tns4, Tob2, Tom1l2, Tomm40, Top3a, Tor3a, Tpd52, Tpk1, Tpst1, Tpst2, Tpt1, Tpte, Traf3, Trappc3, Trim29, Trim45, Trim59, Trnp1, Trpm3, Trpm7, Trps1, Trpv4, Tsc1,
Tsc22d2, Tspan18, Tspan9, Tssc4, Ttc21a, Ttc39b, Ttf2, Ttll10, Ttll12, Ttpa, Tubgcp5, Tuft1, Txndc8, Txnip, Txnrd3, Ubc, Ube2f, Ube2h, Ube2q2, Ube4a, Uck2, Ucp3, Uggt1, Ugt1a1, Ulk2,
Ulk4, Upb1, Upf1, Uqcrq, Uroc1, Usp10, Usp2, Usp44, Usp54, Utrn, Vac14, Vangl1, Vav3, Vcl, Vcp, Vdac1, Vdr, Vit, Vkorc1l1, Vldlr, Vps29, Vps39, Vps53, Vsnl1, Vtcn1,
Vwa2, Wasf2, Wdfy4, Wdpcp, Wdr11, Wdr35, Wdr47, Wfdc3, Whrn, Wwox, Wwp2, Xpnpep3, Xylt1, Xylt2, Ypel2, Ywhaq, Zbtb16, Zbtb7c, Zc3h15, Zfc3h1, Zfhx3, Zfp92, Zhx2, Zmiz1, Zmynd8,
Znrf2, Zswim6

Study: PMID:24532713
